Organism: Bos taurus
Source: Gene Ontology annotations
Aspect: biological process
Evidence codes: IEA electronic annotation

Genes annotated directly: involved in, IEA (7):
PLXNA2, PLXNA4, BMPER, SALL1, ADGRG1, SHH, PROX2

Further genes annotated to more specific terms (280):
PRICKLE1, PERCC1, A0A3Q1ME67, THBS1, AGR2, WNK4, GNAI2, PDGFRB, EPCAM, SEMA3E, CXCL8, PTPRB, EDNRA, YAP1, GRHL2, PANK2, PLXNB2, CLEC14A, DVL2, HS3ST3A1, ANGPT1, SRF, CYP1B1, AGGF1, CCM2L,
SSBP3, DLL1, MARCKS, GATA2, CHRD, PKNOX1, DAB2IP, TBX2, FOXB1, CD93, HOXB13, AQP2, PTK6, GPLD1, MEF2C, OSR1, GLMN, POU3F3, MCAM, ARG2, PDCL3, E2F7, LGR4, RYR2, TBX20,
GRP, EPHA2, NKX3-1, ALDH1A2, ROBO2, EDNRB, S1PR1, SCRIB, PTK2B, SFTPD, LOC512869, THY1, CUL7, SLIT2, BCAM, KLHL3, PAK1, SFRP5, TMEM201, UMOD, COL2A1, NFIB, IHH, KAT5, TIE1,
BMP4, GATA3, EDN1, HES1, LAMA1, JAG1, MTSS1, EFNB2, HOXA3, SYK, SRC, CD34, VEGFA, VANGL2, WNT4, STRA6, HS3ST3B1, ITGAV, ANG, AMOTL1, MET, CCDC40, BSG, DVL1, TMEM107,
MEIS3, LRP2, TRAF6, PTCH1, FGF2, LRP5, CTSH, ENG, HPSE, PHACTR4, RCN3, EFEMP2, HAS2, ITGB1BP1, NPPC, RASIP1, HEYL, DACT1, BMPR2, CELSR1, NRXN3, TGFB2, ANGPT2, MMP14, SMAD5,
ID2, SOX17, XBP1, HOXA7, CITED1, EIF2AK3, MTHFD1L, JMJD6, SMAD7, A0AAF6ZDH4, TCF21, KCNQ1, DNAAF1, RHOB, HOXA1, LEP, NRARP, TMEM59L, IL6ST, YWHAZ, CITED2, PKDCC, NOTCH1, RAMP2, MYLK,
FOXF1, GDF2, NRXN1, PGF, IGFBP5, EHD4, SMAD2, FGF1, IRX1, VEGFB, SAT1, WNT5A, NPHP3, COL18A1, SIRT1, CSNK2B, EDN2, PKD2, NOG, BAG6, CALCRL, HEY1, PLXND1, SERPINF2, CBFA2T2,
GATA4, TGFB1, FOXH1, TGFBR2, EPHB2, CLMP, MIA3, C1GALT1, SLC39A12, GPC3, CEBPA, RSPO3, IRX2, E2F8, ADIPOR2, NRP1, ACKR3, CHI3L1, AMOTL2, PROX1, COBL, SEMA3C, CTNNB1, PAX2, ABCA3,
CDX2, FOXE1, GJA5, NDNF, PRCP, NRP2, CHD8, GJA1, DSP, MESP1, RASA1, GPR15, HOXA11, PKD1, LOXL2, LOX, CLDN18, NUCLEOLIN, ITGB8, LOXL3, ARX, PROK2, HPGD, MEGF8, FGF7,
OTULIN, MYH9, SMAD1, TEK, CDX4, CCM2, TRIM71, IRX3, NIPBL, LDLR, SMO, WT1, SPARC, MICAL2, BMP7, NRCAM, LMO4, CDH5, MED1, ITGA5, BLOC1S6, DEAF1, NKX2-6, GREM1, RAB3A,
LAMA5, AMOT, EMCN, IGFBP7, SIX2, FGF10, NOTCH2, SLC31A1, MMRN2, EPHB1, FOXJ1, KIT, CER1, SPRED1, NAXE, MKS1, CRLF1, AKT1, LEPR, PIK3R3, SCG2, RECK, ACVRL1, KDR, MEIS1,
SMAD3, FUZ, CALB1, PDGFA, SIX1

GO term: tube development
The process whose specific outcome is the progression of a tube over time, from its initial formation to a mature structure. Epithelial and endothelial tubes transport gases, liquids and cells from one site to another and form the basic structure of many organs and tissues including lung and trachea, kidney, the mammary gland, the vascular system and the gastrointestinal and urinary-genital tracts.
Identifier: GO:0035295
Parent terms: is a anatomical structure development; part of multicellular organism development
Child terms with annotated genes: neural tube development (30); respiratory tube development (32); embryonic heart tube development (29); tube morphogenesis (218); metanephric part of ureteric bud development (2); digestive tract development (38); semicircular canal development (2); paramesonephric duct development (2); renal tubule development (36); otic vesicle development (1); collecting duct development (6); mesonephric tubule development (34); metanephric tubule development (7); nephric duct development (4); ureter development (5); seminiferous tubule development (1)
